MICAL3 (Homo sapiens): relations recorded in curated interaction databases

MICAL3 interacts with ACTB (IntAct/BioGRID) [PMID 26496610]; ACTR3 (BioGRID) [PMID 34079125]; AKT3 (IntAct/BioGRID) [PMID 30833792]; ANAPC1 (IntAct) [PMID 27528609]; ANK3 (IntAct/BioGRID) [PMID 27528609, 34079125]; ANLN (IntAct/BioGRID) [PMID 26496610]; BAP1 (BioGRID) [PMID 35446349]; BARD1 (BioGRID) [PMID 22990118]; BMI1 (IntAct) [PMID 34316702]; C11orf52 (BioGRID) [PMID 34079125]; CAPZA2 (IntAct/BioGRID) [PMID 26496610]; CAV1 (BioGRID) [PMID 34079125]; CC2D2A (BioGRID) [PMID 26485645]; CCHCR1 (IntAct) [PMID 27528609]; CD2AP (IntAct) [PMID 27528609]; CERKL (IntAct/BioGRID) [PMID 28514442, 33961781]; CHCHD4 (BioGRID) [PMID 33961781]; CSNK2A2 (IntAct) [PMID 27528609]; CSNK2B (IntAct/BioGRID) [PMID 27528609, 35271311]; CTDP1 (IntAct/BioGRID) [PMID 31240132]; CTDSPL (IntAct/BioGRID) [PMID 27880917]; DISC1 (IntAct) [PMID 31413325]; E2F4 (BioGRID) [PMID 35253629]; ECT2 (BioGRID) [PMID 22990118]; EGFR (BioGRID) [PMID 35384245].
MICAL3 interacts with ERC1 (IntAct) [PMID 27528609]; ESR2 (BioGRID) [PMID 29509190]; FGFR1 (IntAct/BioGRID) [PMID 35384245]; GSK3A (BioGRID) [PMID 36779422]; GSK3B (BioGRID) [PMID 36779422]; HAX1 (IntAct) [PMID 27528609]; HNRNPL (BioGRID) [PMID 28611215]; HSCB (IntAct/BioGRID) [PMID 28380382]; KCNK3 (IntAct) [PMID 36012204]; KIF14 (BioGRID) [PMID 31586073]; KIF23 (IntAct/BioGRID) [PMID 26496610, 27528609, 31586073]; KRAS (BioGRID) [PMID 30639242, 34079125]; LIG4 (BioGRID) [PMID 22990118]; LYN (BioGRID) [PMID 34079125]; MDC1 (BioGRID) [PMID 22990118]; MED4 (IntAct/BioGRID) [PMID 25281560]; MYH9 (IntAct/BioGRID) [PMID 26496610]; MYO18A (IntAct/BioGRID) [PMID 26496610]; MYO19 (IntAct/BioGRID) [PMID 26496610]; NCBP3 (BioGRID) [PMID 35831314]; NINL (IntAct/BioGRID) [PMID 26485645, 26638075, 27528609, 28718761]; OCLN (BioGRID) [PMID 34079125]; PFN1 (BioGRID) [PMID 34079125]; PGAM5 (IntAct) [PMID 27528609]; PICALM (IntAct/BioGRID) [PMID 26496610].
MICAL3 interacts with PLEKHA4 (BioGRID) [PMID 31091453]; PRKN (BioGRID) [PMID 35256949]; RAB10 (IntAct) [PMID 26824392]; RAB11A (BioGRID) [PMID 34079125]; RAB1B (BIND/HPRD) [PMID 15694364]; RAB35 (BioGRID) [PMID 34079125]; RAB8A (IntAct) [PMID 26824392, 27528609, 29125462]; RAB8B (IntAct/BioGRID) [PMID 28514442, 33961781]; RAC1 (BioGRID) [PMID 31871319]; RAC3 (BioGRID) [PMID 31871319]; RACGAP1 (IntAct/BioGRID) [PMID 26496610, 27528609]; RHOB (BioGRID) [PMID 34079125]; RHOJ (BioGRID) [PMID 31871319]; RHOQ (BioGRID) [PMID 31871319]; S100A2 (BioGRID) [PMID 33961781]; SEC61B (BioGRID) [PMID 34079125]; SEC62 (BioGRID) [PMID 34079125]; SHCBP1 (IntAct) [PMID 27528609]; SLC25A4 (IntAct) [PMID 27528609]; SNX27 (BioGRID) [PMID 34315543]; SPTAN1 (IntAct) [PMID 27528609]; SPTBN1 (IntAct) [PMID 27528609]; SSR1 (BioGRID) [PMID 34079125]; ST7 (BioGRID) [PMID 29395067]; STX4 (BioGRID) [PMID 34079125].
MICAL3 interacts with STX7 (BioGRID) [PMID 34079125]; TAF6L (IntAct) [PMID 27528609]; TMT1A (BioGRID) [PMID 34079125]; TOP3B (BioGRID) [PMID 35748872]; TRIM25 (BioGRID) [PMID 29117863]; TRIM67 (BioGRID) [PMID 36215168]; TUBA1B (IntAct) [PMID 27528609]; UBC (IntAct) [PMID 26496610]; VAPA (IntAct/BioGRID) [PMID 28514442, 33961781]; VAPB (IntAct/BioGRID) [PMID 28514442, 33961781]; VIRMA (BioGRID) [PMID 29507755]; VMP1 (IntAct/BioGRID) [PMID 30833792]; ZNF585A (BioGRID) [PMID 26496610]; ZRANB1 (BioGRID) [PMID 35944360].